regulation of transcription from RNA polymerase II promoter in response to stress (GO:0043618)
Saccharomyces cerevisiae, YeastEnrichr library GO Biological Process 2018

Set type: genes annotated to a Gene Ontology biological process

Genes (30):
ASF1 CAD1 CST6 HAA1 HMS2 HOG1 HSF1 INO80 MGA1 PDR8 RAD26 RLM1 ROX1 RPN4 RRD1 RTT109 SCH9 SEN1 SET1 SFL1 SKN7 SNT2 SPT6 STB5 SUB1
TEC1 VHR1 YAP1 YRR1 ZAP1
